striatal degeneration 2
Caenorhabditis elegans, Alliance of Genome Resources disease annotations

A multiple system atrophy characterized by hyperkinetic movements, mainly chorea, resulting from dysfunction of the basal ganglia that has material basis in heterozygous mutation in the PDE10A gene on chromosome 6q27.

Identifier: DOID:0060998
Synonyms: ADSD2; striatal degeneration, autosomal dominant 2
Parent terms: is a multiple system atrophy; is a Striatal Degeneration, Autosomal Dominant
Evidence codes: IEA electronic annotation

Associated genes (1):
- pde-5 (putative 3',5'-cyclic phosphodiesterase pde-5): implicated via orthology, IEA based on PDE10A (Hsa)
